Organism: Homo sapiens
Source: miEAA, NPInter precursor

microRNAs (1):
- hsa-mir-206

microRNA set: NONHSAG043248
